Phenotype: coronary artery aneurysm
Species: Mus musculus
Database: Mouse Genome Informatics, Mammalian Phenotype annotations of single-gene genotypes
Description: a protruding sac formed by the dilation of the wall of a coronary artery resulting from a weakening of the vessel wall
Identifier: MP:0010477
Synonyms: coronary arterial aneurysm
Parent terms: is a aneurysm; is a abnormal coronary artery morphology

Genes whose perturbation gives this phenotype (1):
- Gja1 (gap junction protein, alpha 1): Gja1<W45X>/Gja1<W45X> PMID:15548583
